Theca cells, Ovary
Homo sapiens, singleCellBase

Papers: Single-cell reconstruction of follicular remodeling in the Human adult ovary
Tissue: Ovary

Markers, PMID 31320652 (10):
- APOC1 (apolipoprotein C1)
- APOD (apolipoprotein D)
- COL3A1 (collagen type III alpha 1 chain)
- COLEC11 (collectin subfamily member 11)
- FOS (Fos proto-oncogene, AP-1 transcription factor subunit)
- IFITM3 (interferon induced transmembrane protein 3)
- IGFBP5 (insulin like growth factor binding protein 5)
- MATN2 (matrilin 2)
- PTH1
- WFDC1 (WAP four-disulfide core domain 1)
